host-mediated modulation of intestinal microbiota composition
Mus musculus, Gene Ontology annotations

The biological process involved in maintaining the steady-state number of cells within a population of free-living cells such as the bacteria in the gut.

Identifier: GO:0048874
Synonyms: host-mediated regulation of intestinal microbiota composition
Parent terms: is a homeostasis of number of cells; is a host-mediated perturbation of symbiont process
Aspect: biological process
Evidence codes: IBA biological aspect of ancestor; IDA direct assay; IEA electronic annotation; IMP mutant phenotype; ISO sequence orthology

Genes annotated directly (11):
- Asb3 (ankyrin repeat and SOCS box-containing 3): acts upstream of or within, IMP PMID:39162488
- Card9 (caspase recruitment domain family, member 9): involved in, IMP PMID:23732773; IMP PMID:27158904; IMP PMID:33548172; IEA; 1 more
- Cx3cr1 (C-X3-C motif chemokine receptor 1): involved in, IMP PMID:15653504; IMP PMID:29326275
- Epg5 (ectopic P-granules 5 autophagy tethering factor): acts upstream of or within, IMP PMID:34520306
- Lrrc19 (leucine rich repeat containing 19): involved in, IMP PMID:26776522
- Muc2 (mucin 2): involved in, IDA PMID:33093110
- Napepld (N-acyl phosphatidylethanolamine phospholipase D): involved in, IMP PMID:25757720
- Nlrp6 (NLR family, pyrin domain containing 6): involved in, IMP PMID:26638072
- Nod2 (nucleotide-binding oligomerization domain containing 2): involved in, IMP PMID:21421666; IMP PMID:23281400; IMP PMID:24062413; IMP PMID:25088769; 1 more
- Sprr2a1 (small proline-rich protein 2A1): involved in, IMP PMID:34735226
- St6galnac1 (ST6 (alpha-N-acetyl-neuraminyl-2,3-beta-galactosyl-1,3)-N-acetylgalactosaminide alpha-2,6-sialyltransferase 1): involved in, IMP PMID:35303419; IBA

Shown not to apply (1):
- Nlrp6 : involved in, IMP PMID:28801232; IMP PMID:29281815
